Set: Anal Carcinoma
Species: Homo sapiens
Database: Harmonizome dataset DisGeNET Gene-Disease Associations
Description: A anus cancer that has_material_basis_in abnormally proliferating cells derives_from epithelial cells and is located_in the anus. (Human Disease Ontology, DOID_4908)
Link: https://www.disgenet.org/browser/0/1/0/C0279637
Set type: disease
Association: gene-disease associations curated from genetic association studies
Measurement: genetic association by data aggregation from genome-wide association and other genetic association studies

Genes (38):
PIK3CG, PIK3CA, FHIT, IFNB1, PIK3CB, CEACAM5, CD274, BRAF, CCL4L2, PIK3CD, GSTM1, GADL1, AZIN2, MCM2, NDUFS7, SMAD4, NTRK1, CASP8, DCC, CCL4L1, TOP2A, CCL4, TP53, ELF3, PPP1R2C,
SMUG1, EGFR, IDO1, GSTM2, ZNF582, APC, MRE11, CDKN2A, SPRR2A, ARC, MTOR, KRAS, LIPA
